Phenotype: resistance to chemicals: decreased (pibenzimol)
Species: Saccharomyces cerevisiae S288C
Database: Saccharomyces Genome Database phenotype annotations
Parent terms: is a resistance to chemicals: decreased

Genes whose perturbation gives this phenotype (28):
- RPS1B (40S ribosomal protein eS1 RPS1B): null, heterozygous diploid, systematic mutation set PMID:24360837
- VPS24 (ESCRT-III subunit protein VPS24): null, homozygous diploid, systematic mutation set PMID:24360837
- ALG6 (dolichyl-P-Glc:Man(9)GlcNAc(2)-PP-dolichol alpha-1,3-glucosyltransferase): null, homozygous diploid, systematic mutation set PMID:24360837
- API2 (Api2p): null, heterozygous diploid, systematic mutation set PMID:24360837
- DID2 (Did2p): null, homozygous diploid, systematic mutation set PMID:24360837
- RRP43 (exosome non-catalytic core subunit RRP43): null, heterozygous diploid, systematic mutation set PMID:24360837
- MLO127 (Mlo127p): null, heterozygous diploid, systematic mutation set PMID:24360837
- MRPL35 (mitochondrial 54S ribosomal protein mL38 MRPL35): null, heterozygous diploid, systematic mutation set PMID:24360837
- EPO1 (Epo1p): null, heterozygous diploid, systematic mutation set PMID:24360837; null, homozygous diploid, systematic mutation set PMID:24360837
- SPN1 (transcription factor SPN1): null, heterozygous diploid, systematic mutation set PMID:24360837
- VPS60 (Vps60p): null, homozygous diploid, systematic mutation set PMID:24360837
- PSK2 (serine/threonine protein kinase PSK2): null, heterozygous diploid, systematic mutation set PMID:24360837; null, homozygous diploid, systematic mutation set PMID:24360837
- ALD6 (aldehyde dehydrogenase (NADP(+)) ALD6): null, homozygous diploid, systematic mutation set PMID:24360837
- BSD2 (Bsd2p): null, homozygous diploid, systematic mutation set PMID:24360837
- RPS10A (40S ribosomal protein eS10 RPS10A): null, heterozygous diploid, systematic mutation set PMID:24360837
- SLT2 (mitogen-activated serine/threonine-protein kinase SLT2): null, homozygous diploid, systematic mutation set PMID:24360837
- VTA1 (Vta1p): null, homozygous diploid, systematic mutation set PMID:24360837
- OPI8 (Dubious open reading frame; unlikely to encode a functional protein, based on available experimental and comparative sequence data; partially overlaps verified gene DID2/YKR035W-A): null, homozygous diploid, systematic mutation set PMID:24360837
- FYV8 (Fyv8p): null, homozygous diploid, systematic mutation set PMID:24360837
- PDE1 (3',5'-cyclic-nucleotide phosphodiesterase PDE1): null, heterozygous diploid, systematic mutation set PMID:24360837
- GCV2 (glycine decarboxylase subunit P): null, heterozygous diploid, systematic mutation set PMID:24360837
- OST3 (dolichyl-diphosphooligosaccharide--protein glycotransferase OST3): null, homozygous diploid, systematic mutation set PMID:24360837
- GSR1 (Gsr1p): null, heterozygous diploid, systematic mutation set PMID:24360837
- UTH1 (SUN family protein UTH1): null, homozygous diploid, systematic mutation set PMID:24360837
- TOH1 (Toh1p): null, heterozygous diploid, systematic mutation set PMID:24360837; null, homozygous diploid, systematic mutation set PMID:24360837
- HAP2 (transcription activator HAP2): null, heterozygous diploid, systematic mutation set PMID:24360837
- SNF7 (ESCRT-III subunit protein SNF7): null, heterozygous diploid, systematic mutation set PMID:24360837
- YMR294W-A: null, heterozygous diploid, systematic mutation set PMID:24360837
